Organism: Homo sapiens
Source: Gene Ontology annotations
Aspect: biological process
Evidence codes: IEA electronic annotation; ISS sequence or structural similarity

Genes annotated directly (3):
- SMAD4 (SMAD family member 4): involved in, IEA
- OSR1 (odd-skipped related transcription factor 1): involved in, ISS; IEA
- BMP7 (bone morphogenetic protein 7): involved in, IEA

GO term: metanephric mesenchyme morphogenesis
The process in which the anatomical structures of a metanephric mesenchymal tissue are generated and organized. Metanephric mesenchyme is the tissue made up of loosely connected mesenchymal cells in the metanephros.
Identifier: GO:0072133
Parent terms: is a kidney mesenchyme morphogenesis; part of metanephric mesenchyme development
Child terms with annotated genes: metanephric cap morphogenesis (1)
